# Papillary craniopharyngioma

Organism: Homo sapiens
Source: DisGeNET, all sources
Class: Neoplastic Process

Score 0.3 or more (2):
- BRAF (B-Raf proto-oncogene, serine/threonine kinase)
- CTNNB1 (catenin beta 1)

Score below 0.1, mostly text-mined (63):
- BMP1 (bone morphogenetic protein 1)
- PRCP (prolylcarboxypeptidase)
- PGPEP1 (pyroglutamyl-peptidase I)
- VANGL2 (VANGL planar cell polarity protein 2)
- DHPS (deoxyhypusine synthase)
- ROR2 (ROR family WNT receptor 2)
- WNT5A (Wnt family member 5A)
- FZD6 (frizzled class receptor 6)
- CELSR1 (cadherin EGF LAG seven-pass G-type receptor 1)
- APP (amyloid beta precursor protein)
- RHOA (ras homolog family member A)
- BMP4 (bone morphogenetic protein 4)
- COL1A1 (collagen type I alpha 1 chain)
- DHFR (dihydrofolate reductase)
- DVL3 (dishevelled segment polarity protein 3)
- CELSR2 (cadherin EGF LAG seven-pass G-type receptor 2)
- EMP1 (epithelial membrane protein 1)
- GAD1 (glutamate decarboxylase 1)
- GNA11 (G protein subunit alpha 11)
- GNA12 (G protein subunit alpha 12)
- GNAQ (G protein subunit alpha q)
- GPX1 (glutathione peroxidase 1)
- IL1B (interleukin 1 beta)
- IL4 (interleukin 4)
- MDM2 (MDM2 proto-oncogene)
- MT-CYB (mitochondrially encoded cytochrome b)
- NEK2 (NIMA related kinase 2)
- NF1 (neurofibromin 1)
- PDCD1 (programmed cell death 1)
- PKHD1 (PKHD1 ciliary IPT domain containing fibrocystin/polyductin)
- MAP2K7 (mitogen-activated protein kinase kinase 7)
- PTK7 (protein tyrosine kinase 7 (inactive))
- RAC1 (Rac family small GTPase 1)
- RORA (RAR related orphan receptor A)
- RPE65 (retinoid isomerohydrolase RPE65)
- STAT3 (signal transducer and activator of transcription 3)
- MAP3K7 (mitogen-activated protein kinase kinase kinase 7)
- TP53 (tumor protein p53)
- UVRAG (UV radiation resistance associated)
- WNT11 (Wnt family member 11)
- AXIN2 (axin 2)
- OFD1 (OFD1 centriole and centriolar satellite protein)
- TP63 (tumor protein p63)
- BECN1 (beclin 1)
- LRRFIP1 (LRR binding FLII interacting protein 1)
- ATP6AP2 (ATPase H+ transporting accessory protein 2)
- SEC24B (SEC24 homolog B, COPII component)
- CXCR6 (C-X-C motif chemokine receptor 6)
- CKAP4 (cytoskeleton associated protein 4)
- DKK1 (dickkopf Wnt signaling pathway inhibitor 1)
- DAAM1 (dishevelled associated activator of morphogenesis 1)
- ATMIN (ATM interactor)
- DAAM2 (dishevelled associated activator of morphogenesis 2)
- SCRIB (scribble planar cell polarity protein)
- TES (testin LIM domain protein)
- CD274 (CD274 molecule)
- WNT4 (Wnt family member 4)
- SMURF1 (SMAD specific E3 ubiquitin protein ligase 1)
- PLEKHA4 (pleckstrin homology domain containing A4)
- CTHRC1 (collagen triple helix repeat containing 1)
- PRICKLE1 (prickle planar cell polarity protein 1)
- WIPF2 (WAS/WASL interacting protein family member 2)
- LURAP1 (leucine rich adaptor protein 1)

UMLS: C0431128
